Compound: TOLONIUM
Species: Homo sapiens
Database: Probes & Drugs

Targets (23):
- RORC (RAR related orphan receptor C): biochemical pActivity 4.62
- DNAB: biochemical pActivity 4.5
- MAPK1 (mitogen-activated protein kinase 1): biochemical pActivity 5.45
- PHKA2 (phosphorylase kinase regulatory subunit alpha 2): biochemical pActivity 4.85
- TDP1 (tyrosyl-DNA phosphodiesterase 1): biochemical pActivity 4.75
- KDM4E (lysine demethylase 4E): biochemical pActivity 4.85
- MEX-5: biochemical pActivity 4.45
- RECQL (RecQ like helicase): biochemical pActivity 5.12
- NPSR1 (neuropeptide S receptor 1): biochemical pActivity 5.62
- POLB (DNA polymerase beta): biochemical pActivity 5.05
- BLM (BLM RecQ like helicase): biochemical pActivity 4.8
- GAA (alpha glucosidase): biochemical pActivity 4.4
- MAP2K1 (mitogen-activated protein kinase kinase 1): biochemical pActivity 4.45
- KMT2A (lysine methyltransferase 2A): biochemical pActivity 5.2
- ATM (ATM serine/threonine kinase): biochemical pActivity 4.8
- FBXO3 (F-box protein 3): biochemical pActivity 4.65
- RAD51 (RAD51 recombinase): biochemical pActivity 4.55
- FFP: biochemical pActivity 4.51
- MAPT (microtubule associated protein tau): biochemical pActivity 6.1
- RAF1 (Raf-1 proto-oncogene, serine/threonine kinase): biochemical pActivity 4.85
- TGR: biochemical pActivity 5.55
- AMPC: biochemical pActivity 6.25
- THRB (thyroid hormone receptor beta): biochemical pActivity 4.72
